# Choline phosphate

Organism: Homo sapiens
Source: Harmonizome dataset MW Enzyme Metabolite Associations
Set type: metabolite
Association: protein-metabolite associations from low-throughput or high-throughput metabolomics studies
Measurement: association by data aggregation

Genes (10):
CHKA, CHKB, ENPP7, PCYT1A, PCYT1B, PHOSPHO1, SMPD1, SMPD2, SMPD3, SMPD4

Link: https://www.kegg.jp/entry/C00588
